Organism: Mus musculus
Source: Alliance of Genome Resources disease annotations
Evidence codes: IEA electronic annotation; TAS traceable author statement

Associated genes (12):
- Gpx1 (glutathione peroxidase 1): implicated via orthology, IEA based on GPX1 (Hsa)
- Hbb-b2 (hemoglobin, beta adult minor chain): implicated via orthology, IEA based on HBB (Hsa)
- Hba-a2: marker via orthology, IEA based on HBA1 (Hsa), HBA2 (Hsa) | implicated via orthology, IEA based on HBA2 (Hsa)
- Hp (haptoglobin): marker via orthology, IEA based on HP (Hsa)
- Hbb-bs (hemoglobin, beta adult s chain): implicated via orthology, IEA based on HBB (Hsa)
- Hbb-bh2 (hemoglobin beta, bh2): implicated via orthology, IEA based on HBB (Hsa)
- Alb (albumin): marker via orthology, IEA based on ALB (Hsa)
- Hbb-bt (hemoglobin, beta adult t chain): implicated via orthology, IEA based on HBB (Hsa)
- Hba-a1: implicated via orthology, IEA based on HBA1 (Hsa), HBA2 (Hsa), Hba-a1 (Rno); IEA based on HBA2 (Hsa) | marker via orthology, IEA based on HBA1 (Hsa), HBA2 (Hsa)
- Hba: implicated, TAS (Hba<b3(th)>) PMID:879556; TAS (Hba<b2(th)>) PMID:879556; TAS (Hba<b2(th)>) PMID:6950407; 6 more
- Sftpa1 (surfactant associated protein A1): marker via orthology, IEA based on SFTPA1 (Hsa)
- Hbb-b1 (hemoglobin, beta adult major chain): implicated via orthology, IEA based on HBB (Hsa)

Further genes annotated to more specific terms (5):
- Atrx (ATRX, chromatin remodeler)
- Ephb4 (Eph receptor B4)
- Lbr (lamin B receptor)
- Mdfic (MyoD family inhibitor domain containing)
- Piezo1 (piezo-type mechanosensitive ion channel component 1)

Disease: alpha thalassemia
A thalassemia involving the genes HBA1and HBA2 hemoglobin genes.
Identifier: DOID:1099
Synonyms: alpha thalassaemia; alpha-thalassemia and related diseases; alpha-Thalassemias; A-Thalassemia
Parent terms: is a thalassemia
Child terms with annotated genes: alpha thalassemia-X-linked intellectual disability syndrome (1); hemoglobin H disease (2); alpha-thalassemia myelodysplasia syndrome (1); Hydrops Fetalis (4)
